# hypoactivity

Organism: Mus musculus
Source: Mouse Genome Informatics, Mammalian Phenotype annotations of single-gene genotypes
Further genes annotated only to more specific terms: 1010

general reduction in the movement of the body or any of its parts

Genes whose perturbation gives this phenotype (7):
- Adcy3 (adenylate cyclase 3): Adcy3<tm1Drs>/Adcy3<tm1Drs> PMID:26868444
- Leap2 (liver-expressed antimicrobial peptide 2): Leap2<em1Jmz>/Leap2<em1Jmz> PMID:34428557
- Mdfic (MyoD family inhibitor domain containing): Mdfic<em1Nlh>/Mdfic<em2Nlh> PMID:35235341
- Rps9 (ribosomal protein S9): Rps9<tm1.1Geno>/Rps9<tm1.1Geno> PMID:35235349
- Sf3b1 (splicing factor 3b, subunit 1): Sf3b1<tm1Hko>/Sf3b1<+> PMID:25481243
- Tbc1d7 (TBC1 domain family, member 7): Tbc1d7<em1Hms>/Tbc1d7<em1Hms> PMID:35584673
- Zic3 (zinc finger protein of the cerebellum 3): Zic3<Bn>/0 PMID:15450095

Identifier: MP:0031392
Synonyms: decreased physical activity; hypoactive; reduced physical activity; underactive
Parent terms: is a abnormal voluntary movement
Child terms with annotated genes: decreased locomotor activity (818); decreased vertical activity (199); bradykinesia (43); lethargy (104); hypoactivity in response to feed restriction (2); slow movement (4)
